Phenotype: Episodic hyperhidrosis
Species: Homo sapiens
Database: Human Phenotype Ontology gene annotations
Description: Intermittent episodes of abnormally increased perspiration.
Identifier: HP:0001069
Synonyms: Hyperhidrosis, episodic; Sporadic excessive sweating
Parent terms: is a Hyperhidrosis

Genes with this phenotype in their diseases (27):
- ABCC8 (ATP binding cassette subfamily C member 8): Autosomal dominant hyperinsulinism due to SUR1 deficiency (ORPHA:276575, frequent)
- ALDOB (aldolase, fructose-bisphosphate B): Hereditary fructose intolerance (ORPHA:469, occasional)
- DLST (dihydrolipoamide S-succinyltransferase): Hereditary pheochromocytoma-paraganglioma (ORPHA:29072, frequent)
- DNMT3A (DNA methyltransferase 3 alpha): Sporadic pheochromocytoma/secreting paraganglioma (ORPHA:276621, frequent)
- ELP1 (elongator acetyltransferase complex subunit 1): Riley-Day syndrome (OMIM:223900)
- EPAS1 (endothelial PAS domain protein 1): Sporadic pheochromocytoma/secreting paraganglioma (ORPHA:276621, frequent)
- FH (fumarate hydratase): Hereditary pheochromocytoma-paraganglioma (ORPHA:29072, frequent)
- HNF1A (HNF1 homeobox A): Hyperinsulinism due to HNF1A deficiency (ORPHA:324575, frequent)
- KCNJ11 (potassium inwardly rectifying channel subfamily J member 11): Autosomal dominant hyperinsulinism due to Kir6.2 deficiency (ORPHA:276580, frequent)
- KIF1A (kinesin family member 1A): neuropathy, hereditary sensory and autonomic, type 2A (OMIM:201300)
- KIF1B (kinesin family member 1B): Hereditary pheochromocytoma-paraganglioma (ORPHA:29072, frequent)
- MAX (MYC associated transcriptional regulator X): Hereditary pheochromocytoma-paraganglioma (ORPHA:29072, frequent)
- MDH2 (malate dehydrogenase 2): Hereditary pheochromocytoma-paraganglioma (ORPHA:29072, frequent)
- NF1 (neurofibromin 1): Hereditary pheochromocytoma-paraganglioma (ORPHA:29072, frequent)
- RET (ret proto-oncogene): Hereditary pheochromocytoma-paraganglioma (ORPHA:29072, frequent); Sporadic pheochromocytoma/secreting paraganglioma (ORPHA:276621, frequent)
- RETREG1 (reticulophagy regulator 1): neuropathy, hereditary sensory and autonomic, type 2B (OMIM:613115); neuropathy, hereditary sensory and autonomic, type 2A (OMIM:201300)
- SCN9A (sodium voltage-gated channel alpha subunit 9): neuropathy, hereditary sensory and autonomic, type 2A (OMIM:201300)
- SDHA (succinate dehydrogenase complex flavoprotein subunit A): Hereditary pheochromocytoma-paraganglioma (ORPHA:29072, frequent)
- SDHAF2 (succinate dehydrogenase complex assembly factor 2): Hereditary pheochromocytoma-paraganglioma (ORPHA:29072, frequent)
- SDHB (succinate dehydrogenase complex iron sulfur subunit B): Hereditary pheochromocytoma-paraganglioma (ORPHA:29072, frequent); Sporadic pheochromocytoma/secreting paraganglioma (ORPHA:276621, frequent)
- SDHC (succinate dehydrogenase complex subunit C): Hereditary pheochromocytoma-paraganglioma (ORPHA:29072, frequent)
- SDHD (succinate dehydrogenase complex subunit D): Hereditary pheochromocytoma-paraganglioma (ORPHA:29072, frequent); Sporadic pheochromocytoma/secreting paraganglioma (ORPHA:276621, frequent)
- SLC25A11 (solute carrier family 25 member 11): Hereditary pheochromocytoma-paraganglioma (ORPHA:29072, frequent)
- TMEM127 (transmembrane protein 127): Hereditary pheochromocytoma-paraganglioma (ORPHA:29072, frequent)
- UCP2 (uncoupling protein 2): Hyperinsulinism due to UCP2 deficiency (ORPHA:276556, frequent)
- VHL (von Hippel-Lindau tumor suppressor): Hereditary pheochromocytoma-paraganglioma (ORPHA:29072, frequent); Sporadic pheochromocytoma/secreting paraganglioma (ORPHA:276621, frequent)
- WNK1 (WNK lysine deficient protein kinase 1): neuropathy, hereditary sensory and autonomic, type 2A (OMIM:201300)
